# cartilage condensation (GO:0001502)

Organism: Rattus norvegicus
Source: miEAA, GO Annotations indirect mature

microRNAs (9):
- rno-miR-133a-3p
- rno-miR-24-3p
- rno-miR-133b-3p
- rno-miR-34a-5p
- rno-miR-200a-3p
- rno-miR-101a-3p
- rno-miR-350
- rno-miR-26b-5p
- rno-miR-30c-5p
